Organism: Homo sapiens
Source: Harmonizome dataset COMPARTMENTS Text-mining Protein Localization Evidence Scores
Set type: cellular component
Association: protein-cellular component associations from automated text-mining of biomedical literature
Measurement: association by text-mining

Genes (414):
SEMA3A NTN1 NGF NRP1 GAP43 SEMA3F RTN4R EFNA5 SEMA4D MAP1B PLXNB1 MAG PLXNA1 BDNF STMN2 CNTN2 OMG CRMP1 CDH2 DPYSL2 CDC42 NEO1 RAC3 RTN4 RAC1
SEMA3C NCAM1 EPHB3 NRP2 EPHA4 ROBO2 L1CAM NRCAM SEMA3E PLXNA4 PLXNA3 UNC5A DCC RGMA CDK5 DPYSL3 RRAS NTF3 EFNA2 SEMA5B SRC NDUFB11 AKT1 SEMA3B NGEF
SEMA3D ACTG1 ROBO3 FYN EPHB2 ACTB FN1 DPYSL5 MAP2 IGF2BP1 TRPC5 ROBO1 RYK NGFR SYN1 FARP2 RND1 MAPT SYP GDNF UNC5C CALM3 CALM2 CALM1 DPYSL4
VASP TUBA1A NEUROD6 EFNB1 TNC TNR DCX MSN SEMA4A RDX RAPH1 DRAXIN MARCKS TRPC1 SEMA6C SMN2 SORCS2 EZR SEMA5A GPRIN1 EFNA1 GPR162 FGF2 UNC5B RUFY3
DPYS PFN1 LINGO1 PLXNA2 PTPRS PLXNB3 PTP4A2 PTPN11 GSK3B HNRNPR EPHB1 PTPRD EFNB2 PTPN12 PFN2 LSAMP EPHA3 TECTA SHH ENKUR PFN4 DBN1 WNT5A FSCN1 EFNB3
LIMK1 BASP1 DSCAM MAP4 KIF2A PLXND1 SEMA4F IGF1 NCS1 STMN3 NTF4 MAPRE3 PXN TH PKN1 CTTN TNFRSF19 VCL DISC1 DCLK1 NCAN DNM2 MYLK MYO5A MMP24
PTPN3 PAK1 PTPRF FRMPD4 CSMD1 PTPRZ1 MICAL1 DCLK2 MAP4K4 CHL1 LMTK1 TAMALIN CNTN6 EPHA7 NOL12 ACHE FRK CNTF GPRIN2 PCDH11Y LMTK2 NRSN2 SMN1 SNCB PCDH11X
MCF2 CLSTN1 EPHA2 INPP5J MARCHF7 B3GAT1 NTNG2 BCAN VAV2 AGO3 KIF3C SPAST DVL1 TIAM1 RHOQ IGSF8 TRPC3 PALLD DYRK2 EFS PAFAH1B1 PACSIN1 CLASP2 HERC5 MYO10
RAX2 GEMIN7 ARHGEF7 CHAT ARHGEF12 NCK1 NEXN FGFR2 DYRK4 ZIC2 SPON1 CHN1 PREP SSH1 LIMK2 ISL2 EXOC7 TRPC4 PDCL3 GEMIN6 TENM1 PPM1H WNT7A ADORA2B JUN
NRTN KIF21A ZNF699 SPAG9 RASA1 FZD1 TPM1 MDGA2 METTL13 NPS ACAN ANK2 PSEN1 PLG NTN3 FZD3 PTEN GFAP CAMKK2 GDPD5 LRFN1 KIF20B NTM APBB1 MAPK10
SEMA6A RELN RTN4RL1 CELSR3 SACS GNAO1 NCKIPSD SNAP25 SSH2 ARF6 CHODL EPS8 CLSTN3 TEK NES FGF1 MAPK8 SESTD1 ZYX ISYNA1 GLB1 NTRK2 BMP7 POU4F2 ARHGAP4
FKBP15 OLFM1 CXCL12 EN2 SRF RTN4RL2 MICAL3 LRFN2 STRAP PREPL ISL1 AGO4 PLAT SDC2 EEF2K TSSK6 STK25 ARF3 NEFM CALB1 MISP NSF MAPK8IP1 ELAVL4 SEMA6D
TUBB6 COPA NGDN FMR1 HS6ST1 ALS2 ULK1 PCDH17 NOVA1 ARHGEF3 NTNG1 MDK FSCN2 TENM2 TMOD2 CLMP SRGAP2 DYRK3 KIF15 MAPK9 WAS PTN NEUROG1 PTCH1 CDK5R1
NCK2 DCTN1 GAS7 KLHL1 PPP1R9B ROCK1 NOTCH1 KLHL20 MICAL2 SEMA6B PRKG1 APC2 SCN10A IGLV2-14 ABLIM1 RGMB ITGB1 ATCAY CAMK2G GRIP1 DDX20 ELAVL3 FGFR1 PPP1R12C DYNLT1
HAP1 RAB17 ATOH7 PLXNB2 IGHMBP2 RAB33A DTNBP1 MAST2 SLC25A16 SNX18 CRK FLRT3 GSN ENO2 FOS HTR7 RAP2B PCDH9 DAG1 ADCY1 LRRC4C RNF6 FGF13 DLL4 NPAT
MRAP OTX1 ELSPBP1 KANK1 CARMIL1 FZD5 SLC2A2 GPS2 ARID1B HTR1A TNS1 INPP5A KLK6 DAAM1 ALOX12 FUS KLF6 CAPN2 CACNA1B RAP1GAP ATL1 VANGL2 ALCAM SNAI2 PPFIA3
GIPC1 LRP8 CDH13 USP9X PPFIA1 EPB41 RABEP1 WASH7P GLE1 WASH6P WASHC1 APP PROX1 CALB2

Gene list: growth cone
The migrating motile tip of a growing nerve cell axon or dendrite. (Gene Ontology, GO_0030426)
